Gene set: emanuel syndrome
Organism: Homo sapiens
Source: Harmonizome dataset OMIM Gene-Disease Associations
Set type: phenotype
Association: gene-phenotype associations by literature evidence for phenotype-causing gene mutations
Measurement: association by literature curation
Emanuel syndrome is a constitutional genomic disorder due to the presence of a supernumerary derivative 22 chromosome and characterized by severe intellectual disability, characteristic facial dysmorphism (micrognathia, hooded eyelids, upslanting parebral fissures, deep set eyes, low hanging columnessa and long philtrum), congenital heart defects and kidney abnormalities. (Orphanet Rare Disease Ontology, Orphanet_96170)
Link: http://www.omim.org/entry/609029

Genes (1):
- DER22T11-22 (Emanuel syndrome)
